Relations of Homo sapiens JUND in MSigDB transcription factor motif sets, through Pathway Commons

JUND has its expression controlled by ATF1; ATF2; ATF3; ATF6; CREB1; E4F1; HNF1A; JUN; KAT2B; LEF1; MYB; PAX4; PITX2; POU2F1; SP1; SREBF1; TEAD1; TFAP2A; TFAP2C; VDR.